hexose transmembrane transport
Dictyostelium discoideum, Gene Ontology annotations

The process in which hexose is transported across a membrane. Hexoses are aldoses with a chain of six carbon atoms in the molecule.

Identifier: GO:0008645
Parent terms: is a monosaccharide transmembrane transport
Aspect: biological process
Evidence codes: IEA electronic annotation

Genes annotated directly (2):
- symA (calmodulin-binding protein): involved in, IEA
- DDB_G0277773 (solute carrier family 2 member protein): involved in, IEA
